Organism: Homo sapiens
Source: Enrichr library Jensen COMPARTMENTS
Set type: proteins located in a subcellular compartment
Resource: http://compartments.jensenlab.org/

Genes (268):
NOTCH1, VEGFA, RIC8A, MMP2, CIMAP3, THY1, FGF7, EGR1, MAP2K1, TIMP2, EDA, EDN1, HBA1, PAK1, THBS1, ROBO1, CYTH3, PDGFB, AKT2, HTR2B, TP53, LRP1, DNM2, CD68, ITGB1,
TGFB1, FGF2, PDGFD, IL6, SMAD7, ANG, MAP2K7, WASL, PLCG1, PPARG, S100A5, BDNF, CCND1, KLK12, XK, HSA-MIR-541-3P, PLCH1, AGT, NCKIPSD, MTOR, PLEKHA1, TNC, PTPN11, TNS1, NOX4,
SERPINB7, CCL2, WASF1, VEGFC, GMFB, DCBLD2, RAC2, SPP1, CXCL10, VCL, SLC9A1, PTPRJ, WAS, MMP14, HSA-MIR-339-5P, OLIG2, NES, HES4, INTS9, GRB2, KERA, CSF1R, CSF2, PROM1, MYH11,
LRIG3, HRAS, ITGAV, CNTF, MMP13, GFAP, IGF2, GFM1, ACAP2, IL1B, PLEK, TNF, VAV2, SDC1, TMEM119, CSRP2, IL1A, ANGPT1, RUNX2, ARHGEF7, FOS, COL21A1, VEGFB, CD44, PLCL2,
COL1A1, ARL13B, S100A3, SERPINE1, AGTR1, EGF, CRK, BMP7, NOS3, INS, EPHB4, COL9A2, SDC4, PTEN, SMAD2, COL19A1, SLC2A4, MIR599, NOX1, SORL1, JAK2, GALC, ASAP1, HAS3, ICAM1,
FLT1, LYVE1, INPPL1, WASF3, PTPRC, FOXO3, KIT, HBEGF, RP11-94A24, CCL5, FGF9, TUSC2, PPBP, KNG1, BGN, CDC42, SORCS1, PARD3B, ROBO4, IGFBP3, NBEAL2, PDGFRB, CD34, KDR, PDGFC,
THBS2, CCN2, SRC, TIMP4, NECTIN3, COL1A2, MYC, SLC1A1, CKAP2, PVR, OCIAD1, CCL11, SORCS3, PF4, HES7, ANGPT2, TF, FGF1, BMP4, SH3YL1, VASH1, FGF13, MBP, CTTN, SDC2,
CDK2, SHH, HEY1, NFKBIA, TGFB2, RALGDS, PDGFRA, HAS2, JUN, TAGLN, PRR5, HSPG2, RICTOR, MAPK3, TIMP1, PSMC6, GRP, ATF6B, CDH17, NRG1, VTN, AKT1, MMP1, KLF5, HSA-MIR-365A-3P,
TGFB3, SELP, WNT7B, ACP1, CASP3, NCK1, CDH5, UNC50, TIAM1, HSA-MIR-29B-3P, ACTB, F3, RHOA, TUBB4A, MYOCD, CXCL8, PIK3CA, PXN, IGF1R, SPARC, COL9A1, ADAM15, RPS6KB1, ACVRL1, CNKSR1,
IGF1, ITGB3, VCAM1, CDK4, IL3, ARHGAP35, MMP9, FOSB, GDF5, NTF3, DCN, PDGFA, SDK1, HGF, ACE, LRIG2, CSF1, CXCL1, FOXO1, BMP2, RAB34, SMAD3, COL3A1, NGF, ELN,
S100A4, VCAN, IRS1, VASH2, CTNNB1, VWF, SLC20A2, PTK2, DCUN1D1, STAT3, WASF2, COL9A3, NOG, PGF, RHOG, VEGFD, ALB, DEGS1

Gene list: platelet-derived growth factor complex
